NCI-H661
Homo sapiens, Harmonizome dataset COSMIC Cell Line Gene Mutation Profiles

Set type: cell line
Association: gene-cell line associations by mutation of gene in cell line
Measurement: gene mutation by data aggregation

Genes (915):
PLXNA2, CASP8AP2, TRPM3, ARMC5, TENM4, TTI1, KIRREL3, TBCC, CNGB3, DNAH6, SPACA7, STYXL2, KRTAP13-3, EPB41L2, UGT2B11, TMEM47, VSTM4, PYGB, VIP, DISP3, NLRP11, NEK5, MUC2, FMOD, SLC9A7,
DNER, ENDOU, IRX5, ITGA9, GNAS, RPS8, MUC6, USP1, STK33, ZZEF1, XYLT1, NUP210L, ZXDC, PPP6R3, NBPF3, PAK6, VWA5B1, NLRP5, NTN3, EYA4, KL, ZNF616, OPRM1, SUPT6H, FOXP2,
SLC27A6, STC2, DDX20, EYA2, CBY2, RFPL3, NLRP7, SERPINA3, DTHD1, PPM1D, MIA2, RHAG, LZTS2, TTC33, DDX11, HOXA2, SNAPC4, PLXNA4, CENPE, PAXIP1, FANCM, USP51, TECRL, MGAT4C, WDFY3,
COL19A1, TTN, GBP5, ATP5PF, TRAK2, SLIT3, CARD11, LRRC14, CYTH1, PDE4DIP, OR4M1, KRT74, CACNA1G, OR52B6, PTN, ANP32CP, ILDR2, ABHD4, EYS, ZKSCAN2, PCOLCE2, PACRG, ZNF814, NLRP12, MANSC4,
CDH17, TMCO5A, AFTPH, CAMTA1, MRI1, PELI2, RPA4, MROH2B, BCAN, BRCA2, IPO7, ACTB, NIN, ANK3, CDH9, OGDHL, AKNAD1, TRIO, MANBA, AKAP9, MICALL2, ADAMTS19, IFI16, PHF3, INPP5F,
LEPR, ZNF280B, NRXN1, MAGEC3, FAM47C, NPBWR2, ITGA2B, HBG1, ICA1L, ARHGAP32, TRIM40, CAMKV, UBQLN1, DIS3L, ZFAND1, COL14A1, MYH13, TGM5, CBS, MYH7, SEC24C, FAT3, SCARA3, GPR34, ADCYAP1R1,
TCF4, ACSL6, NUP210, CEP128, URB1, LANCL2, PCDH20, CA1, MS4A4A, HTRA4, SLC6A3, CGNL1, MAP3K20, IL2RA, KEL, APOB, ANO4, GOT2, OR7A2P, ROS1, PLXNA1, OR52K2, NFASC, AFF2, SZT2,
RIMS2, PHGDH, CYLC1, OBSCN, MACF1, MON2, DNMBP, HACL2, CYP24A1, CMTR2, NPNT, ZNF257, MYO1D, RNPEP, SLC6A1, POGZ, AMBRA1, OR4P4, NYNRIN, LRRC36, GRIP2, TKTL2, EHMT2, CD244, AMPH,
KIF15, SLCO1B7, UMPS, CLCNKA, BSN, FFAR4, PXDN, TRPC3, DSEL, KRTAP11-1, MYB, SOX6, ABHD16A, MC2R, PPM1B, LRIG1, PPARD, KIF2B, TMEM130, NFATC1, CYP2R1, IL18RAP, SLC26A7, IMPG1, SYNE1,
TRPV6, DEK, DACT1, VWF, BCL11A, BPTF, HTR5A, BRINP3, REST, B2M, FAM234A, TAS1R1, CLSTN2, TRPC4, OR2T3, KLHL12, MICU2, UTY, SACK1B, SEPTIN4, LRIT2, CTIF, RABGGTB, LAMA5, DDX4,
ACADVL, TRPC6, HNF4A, FLCN, SPATA31A6, RYR2, NOX1, AGBL2, SPEF2, DNAJC21, GSX2, TFEC, BAZ2B, FLRT1, ANKIB1, ADGB, THAP5, FGD5, ADAM15, BLOC1S3, FRG1, CMAHP, RGS7, LRRC71, OR4D11,
MYO6, FREM3, MNDA, AMER3, PLEKHA7, THSD1, SPAG7, MTERF4, SLC26A5, SYNE2, EFCAB5, PADI1, SLC17A3, EID3, GPR17, LPL, SP8, PRG2, OR52B4, BOC, SYBU, TRPC5, DNAJB13, MYH3, CEMIP,
ZNF382, EPHA6, KRT75, CTTNBP2, DPP10, MEF2C, ELOVL4, BTBD7, ZNFX1, SRGAP2, CALR, CLCA4, SLC30A7, POLQ, TEX11, CCNE1, NTNG1, CD226, PLEKHA8P1, IFNAR1, DPPA5, SLC39A9, ESRRG, ESRP1, SPATA19,
PDZRN3, KRT9, STAB1, NLRP1, PRDM16, MCHR2, DCST1, PRICKLE2, TBC1D28, ZNF676, PDE4B, IFNA6, INSR, ZIM2, COL21A1, GPRASP2, CDK11B, AADACL4, RBP3, REG3A, PDS5B, TG, DNAH9, NT5C1B, KCNH7,
MEGF11, ZNF573, VEZT, DOT1L, B3GAT3, UNC5D, THADA, PTCHD3, SPATA16, ZNF846, GNA13, UMODL1, COL24A1, PEX16, ASTN1, MDN1, SNTG2, KIR3DL2, SIX5, ATP1A3, INTU, SEL1L2, KRTAP15-1, UCHL5, SHANK2,
UNC80, TENT4B, ITGA8, COASY, H1-1, ADGRL2, ADM, RPRD2, PCDHGA7, SIPA1L2, ASH1L, NLRP14, SIGLEC7, PLCB1, CTNND2, OR4C15, DCAF4L2, PRRC2B, LAMA1, MUC12, VNN1, NEB, FCGR2B, IBTK, APCDD1,
LMOD3, CRACD, OR2L13, SASS6, ARHGAP42, TENM1, SLC5A7, NBPF10, FANCD2, NUDCD1, ADGRG3, CEP250, RNASE3, OAS3, RAI1, NLRP3, WNK4, ARHGEF11, FAM131B, AIFM3, UNC79, CRB1, EGF, ZFP14, NRXN3,
DNAJB11, OTOF, DNM2, LRRIQ4, MESD, CFAP46, RBMS3, MCHR1, CMBL, DUSP14, ELAVL4, TSPOAP1, HOXB1, CNTNAP4, COL1A2, RXFP3, MAGI1, OR10J3, OR5D16, OR51M1, KCNN2, POM121L2, TGFBI, COL11A2, PHACTR1,
SLC6A4, ATP2B2, WLS, MMP16, ITGAV, OPTC, RTBDN, ASTN2, ZMIZ2, UBE2O, TSSK4, VCAN, HMGN2, NTRK2, NXN, TRANK1, YY2, DHRS7C, CPEB3, TGM3, FLNC, MPRIP, HPS4, JAK3, CHSY3,
SLC19A1, KRT85, SLC30A8, CHD5, MUC13, SSUH2, ZFAND3, NEXN, PLSCR4, AP5M1, VGLL4, POM121L12, SKA1, FERMT2, SETD1A, SLC5A8, NCKAP5, ALOX5, LCE1A, SSH1, EXT2, CNTRL, DECR1, P2RY10, PKD1L2,
LTBP1, ADAMTS16, CPZ, MTIF3, MARCO, SPEM1, SPEG, FCRL3, KITLG, KIAA1671, CORO2A, LACRT, SYTL5, MAP7D3, SOX9, SERINC2, PCDHGA4, SPG7, CACNA2D3, STAU1, CHD9, CD34, FAT4, TEKT3, CSMD3,
PCDHB3, CILP, CYP7A1, IZUMO1, NBEAL2, IRAG2, CACNG8, WWOX, GRAP2, SI, TEKTL1, PMP2, SEC23A, LAMB4, KRT73, CTNNA2, KLHL36, NAALADL2, FNDC1, INTS1, IQGAP2, GPR85, ATRX, BRWD1, ZBBX,
KANK4, MAFA, LRP1, LRRK1, PTPRC, FBXW5, RBAK, GASK1A, NAV3, CNOT1, SLC39A12, WDR27, CRYBG2, ROCK2, GLB1L3, VIL1, ABCB11, LRRC52, SLC4A4, OAS1, ARHGEF3, OMA1, SDCCAG8, HMCN1, PCLO,
NOC2L, LCT, REG1A, MUC17, ACTR3B, PCDH15, TERF2IP, NTS, ADAMTS18, ANXA1, LZTFL1, ZNF615, PDE6C, PTGR1, IDO2, TET2, DPYS, BRIP1, FRAS1, NCAM2, OR4D6, OSBPL3, FHL5, GPR101, VWA8,
CRAMP1, USP16, EHD3, MAG, HERC2, MSLNL, ARID4B, PTPN11, FBN2, OPCML, CERS3, MAGEB18, OR2T34, PLEC, CDC16, LRRK2, CCDC146, ASCC3, HMGCS2, TP73, TINAG, SPOCK3, KAT6A, RPRD1B, KIR3DL1,
COL11A1, UBC, FMO2, ACOX2, ABTB3, NPFFR2, UNC93A, MYO15A, PIGO, ARPP21, ZNF432, SLC9A9, HSPG2, SLC2A13, BRAF, ING3, HAVCR1, ABCC11, LRRIQ1, CD300C, EIF2D, SLC8A2, ZNF445, A2M, DBR1,
GFRAL, AK7, ZNF423, FREM2, OR52E6, FAT1, ZNF557, CDH2, CEP170, SCN7A, GTF3C1, SEMA6A, SEMA5A, CALN1, ZNF317, BOP1, PLCXD3, CNTN1, PIK3R3, RFX6, SLC4A1, B3GNT3, LARS1, ADGRG7, USP20,
BDH2, DEFB136, MFHAS1, OPN4, GTF3C4, MYF5, REL, SMG9, NUP133, ZNF624, PRUNE1, SERTAD4, MXRA5, RP1, CCDC88A, TENM2, CFAP43, MUC16, AHDC1, ATP8A1, ADAMTSL3, MERTK, GBF1, CFAP70, PCDH11X,
HPSE2, ABHD13, LENG1, UGT2A3, OR6C75, DUS3L, ACKR3, FAM171A2, LDB2, ALDH1A1, ERCC2, CHD2, ACBD5, GSTM4, NDST3, USH1C, CCKAR, MED12, LRP1B, CDKL3, LAYN, SYT15, SCN3A, FCGBP, CLEC2D,
AHNAK2, AMOT, ABCB1, MYO1C, STC1, ANO6, OR4M2, CEP57L1, ARHGAP35, ABCB5, SIGLEC1, TP53, ATP9A, SLC25A23, OCA2, WDR47, OR10Z1, LRRC37A, MYH9, H2AC16, ARHGAP22, KCNB1, RDH16, ITGB6, DNAH14,
PKN1, PARP10, VEPH1, NCSTN, MSGN1, DTX3L, FANCC, DNAH7, EEF2, RTN3, PLD3, IFNW1, FHIT, TPSB2, ARFGEF1, CDYL, CNIH1, FAM187A, ADAMTS10, ANO5, SLC16A6, TPH2, PDE1B, TSGA13, UGT2B7,
UBXN11, GPR63, ACVR1C, LRP4, NEUROD6, PTPRN2, PCDH8, DMBX1, NEXMIF, BRD1, CPB2, SIRT2, XIRP1, ITPR2, P2RY14, RECQL, TM7SF3, CDKN2A, SEPTIN9, TAFA4, AGA, TNS3, KEAP1, FLT4, CD1B,
GALNT13, HOXA3, CEACAM4, ANKFY1, ORC5, ADGRL4, ADA, ZFHX4, MORC1, KCNB2, MKRN1, SSTR4, WNT2B, LASP1, AKR1C1, LGR6, SEC24A, ZNF485, SLC12A4, QRFPR, STRIP1, MTOR, BMP5, ADGRV1, MAST2,
DSCAML1, MCM2, TRPM2, RNF17, FZD7, ACSBG1, DXO, SPAG1, ENPP7, PRAMEF4, CECR2, CDH20, SLC7A8, NCKAP1L, HYDIN, ZNF512, APOA4, CCRL2, RGS18, SEMA6B, TTC21B, OR2C3, VWA5A, TMEM132C, SORL1,
KIR3DL3, MIOX, COG3, FRMD6, PDP2, DSP, SH2D1A, MATN1, ADAMTS14, COG5, NPAS3, NEURL4, TAS2R38, NLRC4, KHDRBS2, DDOST, SPNS2, SLC39A11, POTEC, PTPRB, ODAD3, NAB2, PARP11, CGA, KRT33A,
ADAMDEC1, GRIN2A, ESPN, LY9, ZNRF4, ADAM19, SLC38A6, ABAT, TMC6, CATSPERG, KLRC1, LRFN2, PIK3C2B, G6PC2, PDCD6IP, USH2A, TMEM117, OR4C46, RELN, CD1E, TCHHL1, TEC, PLA2G12B, TLR3, ABCA9,
KANSL1, AK9, EGFLAM, KCNH5, RIMS4, BCAS1, LOC390956, DDB1, KLC4, PTPN5, ATR, TPSAB1, IFIH1, SPATA21, CACNA1C
